Organism: Homo sapiens
Source: Harmonizome dataset Rummagene Transcription Factor Associations 2026
Set type: transcription factor
Association: gene-transcription factor associations from automated text-mining of biomedical literature
Measurement: association by text-mining

Genes (12):
- MUC16 (mucin 16, cell surface associated)
- KRAS (KRas proto-oncogene, GTPase)
- RYR2 (ryanodine receptor 2)
- PTPRD (protein tyrosine phosphatase receptor type D)
- FAT1 (FAT atypical cadherin 1)
- TTN (titin)
- SMARCA4 (SWI/SNF related BAF chromatin remodeling complex subunit ATPase 4)
- FLG (filaggrin)
- LRP1B (LDL receptor related protein 1B)
- ZFHX4 (zinc finger homeobox 4)
- USH2A (usherin)
- CSMD3 (CUB and Sushi multiple domains 3)

Gene set: PMC11208950-mmc1.pdf-27-TP53_TP53
Study: PMC11208950
